microRNA set: GO0034383 low density lipoprotein particle clearance
Species: Rattus norvegicus
Database: miEAA, miRWalk GO mature

microRNAs (3):
- rno-miR-455-5p
- rno-miR-125a-3p
- rno-miR-125a-5p
